Organism: Canis lupus familiaris
Source: Gene Ontology annotations
Aspect: molecular function
Evidence codes: IBA biological aspect of ancestor; IEA electronic annotation

Genes annotated directly (1):
- MTRR (5-methyltetrahydrofolate-homocysteine methyltransferase reductase): enables, IEA; IBA

GO term: [methionine synthase] reductase (NADPH) activity
Catalysis of the reaction: [methionine synthase]-cob(II)alamin + NADPH + H+ + S-adenosyl methionine = [methionine synthase]-methylcob(I)alamin + S-adenosylhomocysteine + NADP+.
Identifier: GO:0030586
Synonyms: [methionine synthase]-cobalamin methyltransferase (cob(II)alamin reducing) activity
Parent terms: is a oxidoreductase activity, acting on metal ions, NAD or NADP as acceptor
